Organism: Canis lupus familiaris
Source: Gene Ontology annotations
Aspect: molecular function
Evidence codes: IEA electronic annotation

Genes annotated directly (2):
- CTH (cystathionine gamma-lyase): enables, IEA
- CENPV (centromere protein V): enables, IEA

Further genes annotated to more specific terms (9):
- KYAT3 (kynurenine aminotransferase 3)
- MGST2 (microsomal glutathione S-transferase 2)
- HCCS (holocytochrome c synthase)
- SCLY
- LTC4S (leukotriene C4 synthase)
- GLO1 (glyoxalase I)
- KYAT1 (kynurenine aminotransferase 1)
- ALOX5AP (arachidonate 5-lipoxygenase activating protein)
- MGST3 (microsomal glutathione S-transferase 3)

GO term: carbon-sulfur lyase activity
Catalysis of the elimination of hydrogen sulfide or substituted H2S.
Identifier: GO:0016846
Synonyms: carbon-sulphur lyase activity
Parent terms: is a lyase activity
Child terms with annotated genes: cystathionine gamma-lyase activity (1); holocytochrome-c synthase activity (1); lactoylglutathione lyase activity (1); leukotriene-C4 synthase activity (4); selenocysteine lyase activity (1); cysteine-S-conjugate beta-lyase activity (2); homocysteine desulfhydrase activity (1)
